# MP:0000194 increased circulating calcium level

Organism: Mus musculus
Source: Enrichr library MGI Mammalian Phenotype 2017
Set type: genes associated with a phenotype

Genes (50):
- Adgrf5 (adhesion G protein-coupled receptor F5)
- Akr1b1 (aldo-keto reductase family 1 member B)
- Arhgef7 (Rho guanine nucleotide exchange factor)
- Atp6v1h (ATPase, H+ transporting, lysosomal V1 subunit H)
- Baz1b (bromodomain adjacent to zinc finger domain, 1B)
- Clec2d (C-type lectin domain family 2, member d)
- Col4a5 (collagen, type IV, alpha 5)
- Crh (corticotropin releasing hormone)
- Cxcr2 (C-X-C motif chemokine receptor 2)
- Cyp24a1 (cytochrome P450, family 24, subfamily a, polypeptide 1)
- Fam234b (family with sequence similarity 234, member B)
- Fgf23 (fibroblast growth factor 23)
- Galnt3 (polypeptide N-acetylgalactosaminyltransferase 3)
- Gimap6 (GTPase, IMAP family member 6)
- Gna11 (guanine nucleotide binding protein, alpha 11)
- Grhl3 (grainyhead like transcription factor 3)
- Gys2 (glycogen synthase 2)
- Hspa4l (heat shock protein 4 like)
- Itch (itchy, E3 ubiquitin protein ligase)
- Jak1 (Janus kinase 1)
- Kdm4c (lysine (K)-specific demethylase 4C)
- Kl (klotho)
- Lepr (leptin receptor)
- Lonrf3 (LON peptidase N-terminal domain and ring finger 3)
- Men1 (multiple endocrine neoplasia 1)
- Ndfip2 (Nedd4 family interacting protein 2)
- Ptdss1 (phosphatidylserine synthase 1)
- Pth1r (parathyroid hormone 1 receptor)
- Rnf144b (ring finger protein 144B)
- Rxfp2 (relaxin/insulin-like family peptide receptor 2)
- Scube3 (signal peptide, CUB domain, EGF-like 3)
- Slc12a1 (solute carrier family 12, member 1)
- Slc25a4 (solute carrier family 25 (mitochondrial carrier, adenine nucleotide translocator), member 4)
- Slc26a1 (solute carrier family 26 (sulfate transporter), member 1)
- Slc34a1 (solute carrier family 34 (sodium phosphate), member 1)
- Slc34a3 (solute carrier family 34 (sodium phosphate), member 3)
- Slc4a4 (solute carrier family 4 (anion exchanger), member 4)
- Slitrk4 (SLIT and NTRK-like family, member 4)
- Smc6 (structural maintenance of chromosomes 6)
- Xdh (xanthine dehydrogenase)
- Syt1 (synaptotagmin I)
- Tm9sf4 (transmembrane 9 superfamily member 4)
- Tmem100 (transmembrane protein 100)
- Tmem218 (transmembrane protein 218)
- Tmem68 (transmembrane protein 68)
- Tnfrsf17 (tumor necrosis factor receptor superfamily, member 17)
- Txnip (thioredoxin interacting protein)
- Umod (uromodulin)
- Wdr37 (WD repeat domain 37)
- Zfp106 (zinc finger protein 106)
